Halobacterium salinarum NRC-1: curated Gene Ontology annotations
Source: UniProt-GOA
Evidence codes: EXP inferred from experiment; IDA direct assay; IMP mutant phenotype; ISS sequence or structural similarity

aerotaxis (biological process, GO:0009454)
- hemAT (Heme-based aerotactic transducer HemAT): involved in, IDA PMID:10676961

aromatic amino acid biosynthetic process (biological process, GO:0009073)
- VNG_0683C (Fructose-bisphosphate aldolase class 1): involved in, ISS

glycerol metabolic process (biological process, GO:0006071)
- glpK (Glycerol kinase): involved in, ISS

phototransduction (biological process, GO:0007602)
- bop (Bacteriorhodopsin): involved in, IDA PMID:4517939

retinal metabolic process (biological process, GO:0042574)
- blh (Probable beta-carotene 15,15'-dioxygenase Blh): involved in, IMP PMID:11092896
- brp (Probable beta-carotene 15,15'-dioxygenase Brp): involved in, IMP PMID:11092896

signal transduction (biological process, GO:0007165)
- hemAT: involved in, IDA PMID:10676961

cytoplasm (cellular component, GO:0005737)
- gvpN2 (Gas vesicle ATPase GvpN2): located in, ISS
- VNG_0730C (2-dehydropantoate 2-reductase): located in, ISS
- nadB (L-aspartate oxidase): located in, ISS
- rpo2C (DNA-directed RNA polymerase subunit Rpo2C): located in, ISS
- gvpH2 (Gas vesicle protein H2): located in, EXP PMID:21158390
- VNG_0153C (Salactin): located in, EXP PMID:37966230
- glnA (Glutamine synthetase): located in, ISS
- rpo2N (DNA-directed RNA polymerase subunit Rpo2N): located in, ISS
- gvpH1 (Gas vesicle protein H1): located in, EXP PMID:21158390

gas vesicle (cellular component, GO:0031411)
- gvpJ1 (Gas vesicle protein J1): located in, EXP PMID:21158390; located in, EXP PMID:15126480
- gvpN2: located in, ISS
- gvpN1 (Gas vesicle ATPase GvpN1): located in, EXP PMID:21158390
- gvpG1 (Gas vesicle protein G1): located in, EXP PMID:15126480
- gvpF1 (Gas vesicle protein F1): located in, EXP PMID:21158390; located in, EXP PMID:15126480
- gvpH2: located in, EXP PMID:21158390
- gvpL1 (Gas vesicle protein L1): located in, EXP PMID:15126480
- gvpI2 (Gas vesicle protein I2): located in, ISS
- gvpF2 (Gas vesicle protein F2): located in, ISS
- gvpI1 (Gas vesicle protein I1): located in, EXP PMID:21158390
- gvpG2 (Gas vesicle protein G2): located in, ISS
- gvpM2 (Gas vesicle protein M2): located in, ISS
- gvpJ2 (Gas vesicle protein J2): located in, EXP PMID:21158390
- gvpC1 (Gas vesicle protein C1): located in, EXP PMID:8423144; located in, EXP PMID:21158390; located in, EXP PMID:15522433
- gvpH1: located in, ISS
- gvpL2 (Gas vesicle protein L2): located in, ISS
- gvpO (Gas vesicle protein O1): located in, EXP PMID:21158390
- gvpM1 (Gas vesicle protein M1): located in, EXP PMID:15126480
- gvpO2 (Gas vesicle protein O2): located in, EXP PMID:21158390

gas vesicle shell (cellular component, GO:0033172)
- gvpA2 (Gas vesicle protein A2): located in, EXP PMID:9611808; located in, EXP PMID:21158390
- gvpA (Gas vesicle protein A1): located in, EXP PMID:14695294; located in, EXP PMID:21542854; located in, EXP PMID:8423144

plasma membrane (cellular component, GO:0005886)
- crtY (Lycopene beta-cyclase): located in, ISS
- arcD (Arginine/ornithine antiporter ArcD): located in, ISS
- bop: located in, EXP PMID:6706999
- csg (Cell surface glycoprotein): located in, ISS

proteasome core complex, alpha-subunit complex (cellular component, GO:0019773)
- psmA (Proteasome subunit alpha): part of, ISS

2-dehydropantoate 2-reductase activity (molecular function, GO:0008677)
- VNG_0730C: enables, ISS

5'-3' RNA polymerase activity (molecular function, GO:0034062)
- rpo2C: enables, ISS
- rpo2N: enables, ISS

L-aspartate oxidase activity (molecular function, GO:0008734)
- nadB: enables, ISS

L-malate dehydrogenase (NAD+) activity (molecular function, GO:0030060)
- mdh (Malate dehydrogenase): enables, ISS

arginine:ornithine antiporter activity (molecular function, GO:0043858)
- arcD: enables, ISS

arsenite methyltransferase activity (molecular function, GO:0030791)
- arsM (Arsenite methyltransferase): enables, ISS

fructose-bisphosphate aldolase activity (molecular function, GO:0004332)
- VNG_0683C: enables, ISS

glutamine synthetase activity (molecular function, GO:0004356)
- glnA: enables, ISS

glycerol kinase activity (molecular function, GO:0004370)
- glpK: enables, ISS

heme binding (molecular function, GO:0020037)
- hemAT: enables, IDA PMID:10676961

light-driven active monoatomic ion transmembrane transporter activity (molecular function, GO:0015454)
- bop: enables, IDA PMID:4517939

lycopene beta cyclase activity (molecular function, GO:0045436)
- crtY: enables, ISS
